Intestinal Diseases
Homo sapiens, Enrichr library GeDiPNet 2023

Set type: genes associated with a disease
Resource: http://gedipnet.bicnirrh.res.in/

Genes (12):
- BARX1 (BARX homeobox 1)
- ALDH1A2 (aldehyde dehydrogenase 1 family member A2)
- CTLA4 (cytotoxic T-lymphocyte associated protein 4)
- SAMD9 (sterile alpha motif domain containing 9)
- MYO5B (myosin VB)
- CDCA7 (cell division cycle associated 7)
- LRRC8D (leucine rich repeat containing 8 VRAC subunit D)
- SGO1 (shugoshin 1)
- CRTC1 (CREB regulated transcription coactivator 1)
- DDIT3 (DNA damage inducible transcript 3)
- NOS2 (nitric oxide synthase 2)
- PPIF (peptidylprolyl isomerase F)
